# GPALPP1

Organism: Homo sapiens
Source: miEAA, miRTarBase mature

microRNAs (13):
hsa-miR-6840-3p, hsa-miR-6086, hsa-miR-455-3p, hsa-miR-320e, hsa-miR-658, hsa-miR-25-5p, hsa-miR-124-3p, hsa-miR-377-5p, hsa-miR-665, hsa-miR-4695-5p, hsa-miR-26a-5p, hsa-miR-6516-5p, hsa-miR-26b-5p
